Organism: Xenopus laevis
Source: Gene Ontology annotations
Aspect: molecular function
Evidence codes: IEA electronic annotation

Genes annotated directly: enables, IEA (6):
neil2.L, neil3.L, ung.L, XB5740036.L, XB5872372.L, XB5872372.S

Further genes annotated to more specific terms (14):
- mutyh.L (mutY DNA glycosylase L homeolog)
- mpg.L (N-methylpurine DNA glycosylase L homeolog)
- smug1.L (single-strand-selective monofunctional uracil-DNA glycosylase 1 L homeolog)
- cd38.L (CD38 molecule L homeolog)
- macrod2.S (MACRO domain containing 2 S homeolog)
- adprhl1.S (ADP-ribosylhydrolase like 1 S homeolog)
- sarm1.L (sterile alpha and TIR motif containing 1 L homeolog)
- ogg1.L (8-oxoguanine DNA glycosylase L homeolog)
- sarm1.S (sterile alpha and TIR motif containing 1 S homeolog)
- adprh.S (ADP-ribosylarginine hydrolase S homeolog)
- adprhl1.L (ADP-ribosylhydrolase like 1 L homeolog)
- bst1.L (bone marrow stromal cell antigen 1 L homeolog)
- mbd4.L (methyl-CpG binding domain 4, DNA glycosylase L homeolog)
- tdg.S (thymine DNA glycosylase S homeolog)

GO term: hydrolase activity, hydrolyzing N-glycosyl compounds
Catalysis of the hydrolysis of any N-glycosyl bond.
Identifier: GO:0016799
Parent terms: is a hydrolase activity, acting on glycosyl bonds
Child terms with annotated genes: ADP-ribosylarginine-[protein] hydrolase activity (3); NAD+ nucleosidase activity (2); DNA N-glycosylase activity (9); NAD+ nucleosidase activity, cyclic ADP-ribose generating (4); ADP-ribosylglutamate-[protein] hydrolase activity (1)
